# intermediate stratum of r8Ve

Organism: Mus musculus
Source: Enrichr library Allen Brain Atlas
Set type: genes expressed above or below the brain average in a brain structure
Resource: http://www.brain-map.org/

Up-regulated or higher (301):
P2ry6, Zbtb40, Ggn, Itpkb, Trpv4, Arsi, Galr1, Lpcat2, Osbpl1a, Myom1, Limk2, Hmx1, Zc3h12c, Nrm, Cep70, Fzd4, Fgfrl1, Galnt12, Sox14, Zan, Topors, Eaf1, Sycp3, Pabir2, Igfbp3,
Sipa1l2, Gpx5, Mzt1, Trpv6, Spast, Mmrn2, Lipe, Mr1, Timp4, Or51e1, Adam7, Ebf1, Upp1, Lrrc3c, Ido1, Shmt2, Il12rb1, Pcdhb3, Tlr5, Dnmt3a, Mto1, Bcl2a1a, Ezh2, Cd300lf, Cblif,
Eci2, Otx2, SLCO1B3, Uaca, LOC81691, Hoxc6, Adamts5, Tyw2, Mmp2, Hmmr, Fes, Hibch, Hoxb2, Nrl, Rilp, Phox2b, Tff3, 2510039O18Rik, Mrrf, Ebf3, Timm17a, Mrpl10, Gne, Nynrin, Gen1,
Ghsr, Sp7, Hoxc4, Elmod2, Folr1, Cutc, Upk3b, Mier3, Thbd, Eif2a, Sall3, Nod1, Trim72, Creb3l1, Stat5a, Als2cl, Gpr157, Olr1, Apoa5, DEFB116, Fbxo24, Pcdh9, Gmnn, Kat2b, Lyzl6,
Taf5, Rrm1, Pnpla5, Prim1, Or13d1, Cln8, C12ORF73, Angptl6, Acadsb, Tmco5a, C2cd4a, Gas2, Plekhn1, Ptgfr, Ccr2, Zbtb49, Msgn1, Kbtbd3, Xpnpep2, Pigx, Ctnna3, Scara5, Miga1, C9ORF173, Tmprss4,
Ccdc82, Ptprc, Sdr16c5, Creb3l2, Gsc, C12ORF71, En2, Glipr2, Tyms, Fbn1, Ooep, Ctsk, Art5, Slc24a1, F2rl2, Odf1, Pkd1l3, Ccdc42, Kcna7, Acrbp, C16ORF58, Tspo, Emp1, Alms1, Adam32,
Kcnj1, Atg14, Stk36, Stk17b, Ocel1, Plxdc1, Slc24a5, Gja8, Spint4, Aspg, Nmral1, Nphs2, Spz1, Sart1, Zic3, Rab32, Slc25a40, Nt5c1b, Mbd3l1, Sh2d4a, Cyp2r1, Cdh15, Tinag, Cacna2d4, Alpl,
Pgpep1l, Klf1, Rad1, Marchf3, Ino80c, Hoxa2, Cdh3, Hoxa5, Klk4, Taar9, Cmc1, Wdr41, Kcna10, Tmem181a, Asb12, Nat9, Sec31b, Dipk1a, Or51s1, Ywhaz, Itgb1bp2, Sit1, Rnf168, Zfp654, Gfus,
Slc22a8, Papolb, Slc40a1, Mybl1, Prox2, Calu, Rgs10, Zkscan2, Sec16b, Pkp1, Hoxc9, Robo4, Hoxc5, A2m, Stil, Tas2r146-ps1, Ube2r2, Lsp1, Dnai2, Adgre5, Rbp3, Tmprss11a, Zfp518a, Hoxb5, Fastkd1,
Gulp1, Il17d, Eya4, Ahnak, Pikfyve, Nkrf, Slc34a2, Slc25a31, Hoxb6, Aurkb, Adam9, Gja3, Arhgap29, Caps2, Krt5, Dynlt2b, Pkn2, Mbnl1, Qtrt2, Ubxn10, Pkn3, Itpr2, Slc11a2, Wnt16, Pax8,
Tcirg1, Itgax, Nccrp1, Stk4, Ing1, Nt5dc1, Ghrh, Dmxl1, Pphln1, Tcp11x2, Spata22, Cngb3, Acbd3, R3hdml, Tcaf2, Pax7, Cpvl, Acaa2, Mpz, Slc6a16, Mfsd1, Shc4, Mybpc3, Abca9, Il17f,
Ubqln2, Polm, Ptges3l, Slc39a6, Rhof, Chrnb1, Mat1a, Ptpn7, Dram2, Brca1, Wfdc8, Pdk4, Il1rl2, C17ORF97, OR51T1, Ugt2a3, Adamts3, Plac8, Kcnj13, Lrit2, Spdef, Ak8, Wfdc2, Tmem208, Tmem225,
Pcdhb2

Down-regulated or lower (300):
Aadac Abhd14b Abhd16a Adipoq Adnp2 Ahsa1 Alas1 Aldh18a1 Amacr Anapc4 Angel2 Apba3 Api5 Apip Aqp3 Arcn1 Arid1b Arid3b Arpc1a Atad1 Atg13 Atp11b Atp6v0d1 Rad54l Atxn7l1
B3galnt1 Bace2 Bbs4 Blk Borcs5 Brox C11ORF96 C12ORF10 C5ORF30 C6ORF62 C7ORF43 Ca4 Cbfa2t3 Cbx7 Ccnb1 Ccnb2 Cdc42ep2 Cdca7 Cdk5 Chd3 Cinp Cmklr2 Cnot10 Cnpy4 Cntnap3
Cog2 Cog8 Commd3 Comt Cort Cox7a2 Cripto Csnk1e Ctsh Cybb Cyc1 Cyp17a1 Cyp46a1 Dab1 Dcaf12 Dctn6 Dcxr Dgkg Dhfr Dhx30 Dhx8 Dnaja4 Dnajc10 Dnajc4 Dolpp1
Dym Dync1li1 Eef1b2 Eef1g Efcab5 Egfl7 Egln3 Eif2s1 Eif3m Eif5a Enox1 Enpp3 Epm2aip1 Ercc8 Ergic1 Erp44 Esco1 Exosc10 Exosc7 F3 Fam110a Fam20b Fanci Fbxo25 Fbxo45
Fbxw11 Fermt1 Fermt2 Ferry3 Fgf16 Fgf3 Fis1 Fkbp1a Fkbp3 Flad1 Fmo2 Ftsj3 Fyn Gabrb2 Gamt Gcnt1 Gng4 Gnpat Gps1 Gramd1a Grip1 Hbs1l Herc1 Hook1 Hook2
Hsd17b10 Ift38 Il18bp Il4 Ilk Isca1 Jam2 Kansl1 Katnal1 Kbtbd4 Kdm5b Kras Kti12 Lif Lix1 Llgl2 Lmbr1 Lmbrd1 Lrrn3 Lrrtm4 Ltf Macroh2a1 Matn4 Mcfd2 Mcrip1
Med27 Med29 Mfsd6l Mical2 Mis12 Mn1 Mrps16 Mtif2 Mtmr10 Mtmr9 Mypn Nck2 Ncoa3 Nectin2 Nedd4l Nedd8 Nell2 Nme7 Npepps Nr3c1 Nrap Nsf Nucks1 Nudc Nxt1
Oaf Oplah Osgep P4ha1 Pa2g4 Pafah1b2 Pank1 Parp8 Pcbp4 Pcdh1 Pdcd6 Pecr Peli1 Pex3 Phlda1 Pigyl Pkm Plpp2 Pnma2 Poc1a Poglut2 Ppp1r11 Pprc1 Prkrip1 Prr12
Psmd3 Pten Ptgs2 Ptprn2 Ptrh2 Rab24 Rab6a Rcc1 Rchy1 Rfc3 Rflnb Rhobtb2 Rnasek Rnf121 Rnf180 Ropn1l Rpgr Rpl11 Rpl3l Rps21 Rps3 Rrp7a Rtl6 Rtn4rl1 Sar1a
Sbds Sdccag8 Selenok Selenow Senp2 Senp6 Setd4 Sfxn2 Sfxn3 Slc15a2 Slc36a2 Slc38a10 Slc6a3 Sltm Smpd4 Snrnp70 Sntg2 Snx33 Spats2l Spcs1 Srpx2 Ssr3 St6gal2 Stat6 Stk16
Stx5a Sulf2 Syde2 Tagap Tbc1d13 Tbc1d8 Tef Tgfbr1 Thsd1 Tmbim6 Tmeff2 Tmem183a Tmem79 Tmem82 Tnfrsf17 Tomm6 Trafd1 Trappc9 Trit1 Trpt1 Tubg2 Txndc11 Ube2a Ube2h Ube2k
Upb1 Use1 Usp4 Vkorc1 Vma22 Vps26a Vps52 Vti1b Wdr5 Wipf1 Wwp2 Xylt2 Yipf5 Yju2 Zbtb2 Zbtb8b Zcchc9 Zfp207 Zfp280d Zfp410 Zfp42 Zmynd11 ZNF286A ZNF644 ZNF91
